# GOMF_ARACHIDONATE_OMEGA_HYDROXYLASE_ACTIVITY

Organism: Homo sapiens
Source: MSigDB 2026.2.Hs, GO molecular function

arachidonate omega-hydroxylase activity

Members (5):
CYP4F11, CYP4F2, CYP4F3, CYP4A11, CYP2U1

Exact source: GO:0052869
